Organism: Homo sapiens
Source: ChIP-Atlas target genes
Method: ChIP-seq peaks within 1 kb of the transcription start site, averaged over public experiments; at most 1,000 genes are listed

Genes ranked by mean peak score (106):
- NPAS4 (neuronal PAS domain protein 4)
- XKR7 (XK related 7)
- HTR5A (5-hydroxytryptamine receptor 5A)
- PAXBP1 (PAX3 and PAX7 binding protein 1)
- CELSR3 (cadherin EGF LAG seven-pass G-type receptor 3)
- L1CAM (L1 cell adhesion molecule)
- SMOC1 (SPARC related modular calcium binding 1)
- SNX12 (sorting nexin 12)
- KMT2A (lysine methyltransferase 2A)
- CRYBB2 (crystallin beta B2)
- KIAA0319 (KIAA0319)
- ZNF76 (zinc finger protein 76)
- HES1 (hes family bHLH transcription factor 1)
- HOXC5 (homeobox C5)
- EPHA10 (EPH receptor A10)
- LPIN1 (lipin 1)
- IQSEC3 (IQ motif and Sec7 domain ArfGEF 3)
- CPLX2 (complexin 2)
- HPCA (hippocalcin)
- RAB37 (RAB37, member RAS oncogene family)
- NR1D2 (nuclear receptor subfamily 1 group D member 2)
- NKIRAS1 (NFKB inhibitor interacting Ras like 1)
- TNK2 (tyrosine kinase non receptor 2)
- ZBTB37 (zinc finger and BTB domain containing 37)
- GLRA1 (glycine receptor alpha 1)
- WASHC2A (WASH complex subunit 2A)
- WDR74 (WD repeat domain 74)
- TASOR (transcription activation suppressor)
- SIRT4 (sirtuin 4)
- BAIAP2L2 (BAR/IMD domain containing adaptor protein 2 like 2)
- UBC (ubiquitin C)
- QSER1 (glutamine and serine rich 1)
- SNAP25 (synaptosome associated protein 25)
- SNX16 (sorting nexin 16)
- ATOH1 (atonal bHLH transcription factor 1)
- STAT3 (signal transducer and activator of transcription 3)
- STX18 (syntaxin 18)
- PLD6 (phospholipase D family member 6)
- UPF3A (UPF3A regulator of nonsense mediated mRNA decay)
- DOLPP1 (dolichyldiphosphatase 1)
- MPND (MPN domain containing)
- RPL15 (ribosomal protein L15)
- CITED2 (Cbp/p300 interacting transactivator with ED-rich tail 2)
- SMC3 (structural maintenance of chromosomes 3)
- GATA4 (GATA binding protein 4)
- RAD51AP2 (RAD51 associated protein 2)
- TSR3 (TSR3 ribosome maturation factor)
- LAMP1 (lysosome associated membrane protein 1)
- GNPTG (N-acetylglucosamine-1-phosphate transferase subunit gamma)
- LAPTM4B (lysosomal protein transmembrane 4 beta)
- HEXA (hexosaminidase subunit alpha)
- S100A8 (S100 calcium binding protein A8)
- COL6A1 (collagen type VI alpha 1 chain)
- SACM1L (SAC1 like phosphatidylinositide phosphatase)
- RPL5 (ribosomal protein L5)
- UNK (unk zinc finger)
- ILF2 (interleukin enhancer binding factor 2)
- GJA10 (gap junction protein alpha 10)
- PDHB (pyruvate dehydrogenase E1 subunit beta)
- DRD2 (dopamine receptor D2)
- OGDHL (oxoglutarate dehydrogenase L)
- PDE4A (phosphodiesterase 4A)
- P4HB (prolyl 4-hydroxylase subunit beta)
- ID2 (inhibitor of DNA binding 2)
- HBB (hemoglobin subunit beta)
- SLC39A6 (solute carrier family 39 member 6)
- CYB5R4 (cytochrome b5 reductase 4)
- HOXD11 (homeobox D11)
- GLUL (glutamate-ammonia ligase)
- H4C4 (H4 clustered histone 4)
- PMAIP1 (phorbol-12-myristate-13-acetate-induced protein 1)
- IL17F (interleukin 17F)
- ZBTB4 (zinc finger and BTB domain containing 4)
- POLR2A (RNA polymerase II subunit A)
- MKX (mohawk homeobox)
- H4C15 (H4 clustered histone 15)
- H4C14 (H4 clustered histone 14)
- SLC35E2B (solute carrier family 35 member E2B)
- CDC27 (cell division cycle 27)
- HOXA9 (homeobox A9)
- BMAL1 (basic helix-loop-helix ARNT like 1)
- ALG1 (ALG1 chitobiosyldiphosphodolichol beta-mannosyltransferase)
- SRSF7 (serine and arginine rich splicing factor 7)
- POLG (DNA polymerase gamma, catalytic subunit)
- SLMAP (sarcolemma associated protein)
- RPL12 (ribosomal protein L12)
- LRSAM1 (leucine rich repeat and sterile alpha motif containing 1)
- ARID4A (AT-rich interaction domain 4A)
- OSBPL8 (oxysterol binding protein like 8)
- KAT6A (lysine acetyltransferase 6A)
- HEXIM1 (HEXIM P-TEFb complex subunit 1)
- RPL32 (ribosomal protein L32)
- PRR14 (proline rich 14)
- PRCC (proline rich mitotic checkpoint control factor)
- AP3M2 (adaptor related protein complex 3 subunit mu 2)
- POLDIP3 (DNA polymerase delta interacting protein 3)
- HNRNPD (heterogeneous nuclear ribonucleoprotein D)
- UBB (ubiquitin B)
- RPL6 (ribosomal protein L6)
- ADM (adrenomedullin)
- TPRA1 (transmembrane protein adipocyte associated 1)
- SHB (SH2 domain containing adaptor protein B)
- NEUROG1 (neurogenin 1)
- INO80C (INO80 complex subunit C)
- TTI2 (TELO2 interacting protein 2)
- RPS3A (ribosomal protein S3A)

Factor: TTF2 (transcription termination factor 2)
